Relations of Homo sapiens GPR12 in MSigDB transcription factor motif sets, through Pathway Commons

GPR12 has its expression controlled by FOXO4; GTF3A; LEF1; MSX1; RXRA.